Organism: Homo sapiens
Source: Harmonizome
Sets of proteins participating in pathways from Reactome, updated for 2024

## C6 deamination of adenosine
Genes: ADAR, ADARB1

## Hydroxycarboxylic acid-binding receptors
Genes: HCAR1, HCAR2, HCAR3

## SDK interactions
Genes: SDK1, SDK2

## NADPH regeneration
A metabolic process that generates a pool of NADPH by the reduction of NADP+. (Gene Ontology, GO_0006740)
Genes: ACO1, IDH1

## Signaling by RAS GTPase mutants
Genes: HRAS, KRAS, NRAS

## SUMOylation of nuclear envelope proteins
Genes: RANGAP1, SUMO1, UBE2I

## Mitotic Metaphase/Anaphase Transition
Genes: FBXO5, PLK1

## Disinhibition of SNARE formation
Genes: PRKCA, PRKCB, PRKCG, STX4, STXBP3

## ALKBH3 mediated reversal of alkylation damage
Genes: ALKBH3, ASCC1, ASCC2, ASCC3

## Interaction between PHLDA1 and AURKA
Genes: AURKA, PHLDA1

## Influenza Virus Induced Apoptosis
Genes: PBRM1, SLC25A6, TGFB1, XK

## Reuptake of GABA
Genes: SLC6A1, SLC6A11, SLC6A12, SLC6A13

## Amine Oxidase reactions
Genes: MAOA, MAOB, PAOX, SMOX

## Drug resistance in ERBB2 KD mutants
Genes: CDC37, ERBB2, ERBIN, HSP90AA1

## Drug resistance in ERBB2 TMD/JMD mutants
Genes: CDC37, ERBB2, ERBIN, HSP90AA1

## Drug-mediated inhibition of ERBB2 signaling
Genes: CDC37, ERBB2, ERBIN, HSP90AA1

## Estrogen-stimulated signaling through PRKCZ
Genes: HRAS, KRAS, MAPK1, NRAS, PDPK1, PRKCZ

## Resistance of ERBB2 KD mutants to AEE788
Genes: CDC37, ERBB2, ERBIN, HSP90AA1

## The NLRP1 inflammasome
Genes: BCL2, BCL2L1, NLRP1

## FMO oxidises nucleophiles
Genes: FMO1, FMO2, FMO3

## Vasopressin-like receptors
Genes: AVP, AVPR1A, AVPR1B, AVPR2, OXT, OXTR

## KW2449-resistant FLT3 mutants
Genes: FLT3

## RHOT1 GTPase cycle
Genes: MYO19, RAP1GDS1, RHOT1, TRAK1, TRAK2

## phospho-PLA2 pathway
Genes: MAPK1, PLA2G4A

## SARS-CoV-1 targets PDZ proteins in cell-cell junction
Genes: PALS1

## Maturation of protein E_9683683
Genes: RPS27A, UBA52, UBB, UBC

## Proton-coupled neutral amino acid transporters
Genes: SLC36A1, SLC36A2

## Resistance of ERBB2 KD mutants to tesevatinib
Genes: CDC37, ERBB2, ERBIN, HSP90AA1

## NR1D1 (REV-ERBA) represses gene expression
Genes: ELOVL3, HDAC3, NCOR1, NR1D1

## Sensory perception of sour taste
The series of events required to receive a sour taste stimulus, convert it to a molecular signal, and recognize and characterize the signal. This is a neurological process. (Gene Ontology, GO_0050915)
Genes: KCNJ2, OTOP1


Collection: Reactome Pathways 2024
